Organism: Mus musculus
Source: Mouse Genome Informatics, Mammalian Phenotype annotations of single-gene genotypes

Genes whose perturbation gives this phenotype (14):
- Ap3b1 (adaptor-related protein complex 3, beta 1 subunit): Ap3b1<pe>/Ap3b1<pe> PMID:6696991
- Ap3d1 (adaptor-related protein complex 3, delta 1 subunit): Ap3d1<mh>/Ap3d1<mh> PMID:1912584
- Bloc1s4 (biogenesis of lysosomal organelles complex-1, subunit 4, cappuccino): Bloc1s4<cno>/Bloc1s4<cno> PMID:11110696
- Bloc1s5 (biogenesis of lysosomal organelles complex-1, subunit 5, muted): Bloc1s5<mu>/Bloc1s5<mu> PMID:1912584
- Bloc1s6 (biogenesis of lysosomal organelles complex-1, subunit 6, pallidin): Bloc1s6<pa>/Bloc1s6<pa> PMID:6696991
- Dtnbp1 (dystrobrevin binding protein 1): Dtnbp1<sdy>/Dtnbp1<sdy> PMID:12923531
- Hps1 (HPS1, biogenesis of lysosomal organelles complex 3 subunit 1): Hps1<ep>/Hps1<ep> PMID:9256466
- Hps3 (HPS3, biogenesis of lysosomal organelles complex 2 subunit 1): Hps3<coa>/Hps3<coa> PMID:3408670
- Hps5 (HPS5, biogenesis of lysosomal organelles complex 2 subunit 2): Hps5<ru2-mr>/Hps5<ru2-mr> PMID:6696991
- Kxd1 (KxDL motif containing 1): Kxd1<tm1Wli>/Kxd1<tm1Wli> PMID:22554196
- Rab27a (RAB27A, member RAS oncogene family): Rab27a<ash>/Rab27a<ash> PMID:10859366; Rab27a<ash>/Rab27a<ash> PMID:12070017
- Rab27b (RAB27B, member RAS oncogene family): Rab27b<tm1.2Seab>/Rab27b<tm1.2Seab> PMID:17384153
- Rabggta (Rab geranylgeranyl transferase, a subunit): Rabggta<gm>/Rabggta<gm> PMID:8490171
- Tmem163 (transmembrane protein 163): Tmem163<em1Lwbch>/Tmem163<em1Lwbch> PMID:33513603

Phenotype: decreased platelet dense granule number
decreased number of the electron-dense bodies occurring in blood platelets that store and secrete adenosine nucleotides and serotonin
Identifier: MP:0020432
Synonyms: decreased platelet delta granule number; decreased platelet delta-granule number; reduced platelet delta granule number; reduced platelet delta-granule number
Parent terms: is a abnormal platelet dense granule number
